AHSG (Homo sapiens): relations recorded in MSigDB transcription factor motif sets

AHSG has its expression controlled by CEBPA; FOXA1; NF1; NR3C1.